Organism: Homo sapiens
Source: Harmonizome dataset COMPARTMENTS Text-mining Protein Localization Evidence Scores
Set type: cellular component
Association: protein-cellular component associations from automated text-mining of biomedical literature
Measurement: association by text-mining

Genes (12):
MDH2 MDH1 HAO1 HAO2 CAT HADH SDHB MGAT4C DECR1 IDH2 MGAM CS

Gene list: glyoxysomal membrane
The lipid bilayer surrounding a glyoxysome. (Gene Ontology, GO_0046861)
